# UAGGUGG

Organism: Homo sapiens
Source: miEAA, miRBase Seed family mature

microRNAs (1):
- hsa-miR-6802-5p
